GO term: threonine racemase activity
Species: Canis lupus familiaris
Database: Gene Ontology annotations
Description: Catalysis of the reaction: L-threonine = D-threonine.
Identifier: GO:0018114
Parent terms: is a amino-acid racemase activity
Aspect: molecular function
Evidence codes: IEA electronic annotation

Genes annotated directly (2):
- A0A8I3MNV6: enables, IEA
- SGSM2 (small G protein signaling modulator 2): enables, IEA
